positive regulation of eosinophil chemotaxis
Gallus gallus, Gene Ontology annotations

Any process that activates or increases the frequency, rate or extent of eosinophil chemotaxis.

Identifier: GO:2000424
Parent terms: is a positive regulation of granulocyte chemotaxis; is a positive regulation of eosinophil migration; is a regulation of eosinophil chemotaxis
Regulates: positively regulates eosinophil chemotaxis
Aspect: biological process
Evidence codes: IEA electronic annotation

Genes annotated directly (1):
- DAPK2 (death associated protein kinase 2): involved in, IEA
